Gene set: abnormal fetal cardiomyocyte proliferation
Species: Mus musculus (genes given as human orthologs)
Database: Harmonizome dataset MPO Gene-Phenotype Associations
Description: anomaly in the ability of the differentiating cardiac muscle cell population to undergo expansion by cell division (Mammalian Phenotype Ontology, MP_0003567)
Link: http://www.informatics.jax.org/searches/Phat.cgi?id=MP:0003567
Set type: phenotype
Association: gene-phenotype associations from phenotyping studies of knockout mice
Measurement: association by various assays depending on phenotype

Genes (33):
ABL1, ADAM17, CALCRL, CDKN1B, CHD7, CXADR, FENDRR, FGF16, FGF9, FGFR1, GATA4, GBE1, GYS1, HDAC2, HOPX, HSD11B2, HTR2B, IGF2, JARID2, KRAS, MAPK11, MYCN, NACA, NCOA6, NFAT5,
RBP4, RBPJ, SOS1, TBX20, TERC, TGFBR3, TXNRD2, YWHAE
